microRNA set: Intellectual Disability
Species: Homo sapiens
Database: miEAA, MNDR precursor

microRNAs (12):
hsa-mir-1184-1, hsa-mir-124-2, hsa-mir-124-3, hsa-mir-151a, hsa-mir-1972-1, hsa-mir-203a, hsa-mir-371a, hsa-mir-451a, hsa-mir-486-1, hsa-mir-509-1, hsa-mir-663a, hsa-mir-664a
